Organism: Homo sapiens
Source: Harmonizome dataset GO Molecular Function Annotations 2025
Set type: molecular function
Association: gene-molecular function associations from curated gene annotations
Measurement: association by literature curation

Genes (16):
BNIP1, RYR1, TPCN1, ITPR1, ITPR3, MCOLN3, RYR3, MCOLN2, RYR2, TRPM2, PRKD2, MCOLN1, TRPA1, ITPR2, TPCN2, TRPV1

Gene list: intracellularly gated calcium channel activity
Link: http://amigo.geneontology.org/amigo/term/GO:0015278
